Cell type: Vascular endothelial cell, Ventral posterior hypothalamus (VPH)
Species: Mus musculus
Database: CellMarker 2.0
Cell Ontology: CL:0002139
Papers: Cellular taxonomy and spatial organization of the murine ventral posterior hypothalamus. eLife 2020 (PMID 33119507)
Tissue: Ventral posterior hypothalamus (VPH)
Condition: normal

Marker genes (2):
- Pecam1 (platelet/endothelial cell adhesion molecule 1): experiment (PMID 33119507)
- Slc38a5 (solute carrier family 38, member 5): experiment (PMID 33119507)
